Organism: Homo sapiens
Source: Enrichr library DisGeNET
Set type: genes associated with a disease
Resource: https://www.disgenet.org

Genes (26):
CAMP, CFHR5, COX8A, CXCL8, DOCK2, FCN2, GALNS, GAST, HLA-C, HSPD1, IFNG, IL10, IL4, IVNS1ABP, MEFV, MYOM2, PAGR1, PLG, PTPN11, RAB23, RAB9A, RNF5, SERPINF2, TLR2, TNF,
TRBV20OR9-2

Gene set: Streptococcal Infections
